microRNA: gga-miR-6708-5p
Species: Gallus gallus
Database: miRDB v6.0
Method: targets predicted by MirTarget, scored from 50 to 100; a score above 80 is most likely real

Predicted targets, score 80 to 90 (19):
ACOT2, AFF4, ALDH3B2, AP3M2, BCL11A, CHFR, CHN2, CHST4, GPR143, HEATR5B, NTN4, PCDH20, PDZK1P1, PGGT1B, RAD51B, SARM1, SOGA1, UPK1B, XKR6

Predicted targets, score 90 to 100 (9):
- USP42 (ubiquitin specific peptidase 42)
- CENPW (centromere protein W)
- GUCY1B3 (guanylate cyclase 1 soluble subunit beta)
- CA2 (carbonic anhydrase 2)
- CACNB4 (calcium voltage-gated channel auxiliary subunit beta 4)
- PITPNA (phosphatidylinositol transfer protein alpha)
- TMEFF2 (transmembrane protein with EGF like and two follistatin like domains 2)
- GSTZ1 (glutathione S-transferase zeta 1)
- LIFR (LIF receptor subunit alpha)

Transcript models since retired from RefSeq, score 80 or more (14):
- XM_015280321
- XM_015292715
- XM_015294262
- XM_015294263
- XM_015294264
- XM_015294265
- XM_015296683
- XM_015296684
- XM_015296685
- XM_015299193
- XM_015299200
- XM_015299206
- XM_015299209
- XM_425704
